# OR51E2

Organism: Homo sapiens
Source: miEAA, miRTarBase mature

microRNAs (24):
hsa-miR-1292-3p hsa-miR-1303 hsa-miR-1827 hsa-miR-1910-3p hsa-miR-2114-5p hsa-miR-298 hsa-miR-3682-5p hsa-miR-4252 hsa-miR-4299 hsa-miR-4793-3p hsa-miR-508-5p hsa-miR-542-3p hsa-miR-554 hsa-miR-5588-3p hsa-miR-5690 hsa-miR-6511a-5p hsa-miR-6512-3p hsa-miR-6720-5p hsa-miR-6746-5p hsa-miR-6771-5p hsa-miR-6849-3p hsa-miR-766-3p hsa-miR-7703 hsa-miR-7977
